Relations of Homo sapiens SELENOF in curated interaction databases, through Pathway Commons

SELENOF interacts with ACP5 (BioGRID) [PMID 27432908]; AGTR1 (IntAct/BioGRID) [PMID 28298427]; ANKFY1 (BioGRID) [PMID 35831314]; ANKRD46 (BioGRID) [PMID 35271311]; ARG1 (BioGRID) [PMID 33961781]; BAMBI (IntAct/BioGRID) [PMID 21900206]; CALR3 (BioGRID) [PMID 34079125]; CANX (BioGRID) [PMID 35271311]; CHMP4A (BioGRID) [PMID 35831314]; CNPY3 (BioGRID) [PMID 36966971]; CPA4 (BioGRID) [PMID 33961781]; CTSS (BioGRID) [PMID 34709727]; CUL3 (BioGRID) [PMID 21145461]; DCUN1D1 (BioGRID) [PMID 21145461]; DNAJA1 (BioGRID) [PMID 35271311]; DNAJB9 (BioGRID) [PMID 33957083]; DNAJC10 (BioGRID) [PMID 33957083]; E2F4 (BioGRID) [PMID 35253629]; EFNB2 (IntAct) [PMID 28904190]; EFTUD2 (BioGRID) [PMID 28515276]; EIF2S2 (BioGRID) [PMID 35831314]; ERN2 (IntAct/BioGRID) [PMID 32707033]; HBB (BioGRID) [PMID 33961781]; HLA-C (IntAct) [PMID 17353931]; HSPA5 (BioGRID) [PMID 33957083].
SELENOF interacts with HTRA4 (IntAct/BioGRID) [PMID 31470122]; IL25 (BioGRID) [PMID 33961781]; INSR (IntAct/BioGRID) [PMID 35384245]; LATS1 (BioGRID) [PMID 35941108]; LGALS3BP (IntAct/BioGRID) [PMID 26496610]; METTL23 (BioGRID) [PMID 23349634]; NUP205 (BioGRID) [PMID 35831314]; P2RY6 (IntAct/BioGRID) [PMID 30833792]; PDIA4 (BioGRID) [PMID 34079125]; PLBD1 (BioGRID) [PMID 33961781]; PLD4 (BioGRID) [PMID 35007762]; PTPRO (BioGRID) [PMID 27432908]; RDH11 (IntAct/BioGRID) [PMID 29410696]; SDR9C7 (BioGRID) [PMID 33961781]; SEC61B (BioGRID) [PMID 35271311]; SEPTIN3 (IntAct/BioGRID) [PMID 29410696]; SERPINA1 (BioGRID) [PMID 33961781]; SERPINA12 (BioGRID) [PMID 33961781]; SERPINB2 (BioGRID) [PMID 33961781]; SERPINB7 (BioGRID) [PMID 33961781]; SERPINB8 (BioGRID) [PMID 33961781]; SMNDC1 (BioGRID) [PMID 35831314]; TCTN1 (IntAct/BioGRID) [PMID 26638075]; TCTN3 (IntAct/BioGRID) [PMID 26638075]; TGOLN2 (BioGRID) [PMID 35696571].
SELENOF interacts with TNIP2 (BioGRID) [PMID 27609421]; TTR (BioGRID) [PMID 33961781]; TUBB4A (IntAct/BioGRID) [PMID 29410696]; UGGT1 (HPRD) [PMID 11278576]; UGGT2 (HPRD) [PMID 11278576]; UNC93B1 (IntAct/BioGRID) [PMID 30833792]; USP15 (BioGRID) [PMID 31952546]; XRCC6 (IntAct/BioGRID) [PMID 21900206].